# MP_ABNORMAL_SKIN_CELL_NUMBER

Organism: Mus musculus
Source: MSigDB 2026.2.Mm, Mammalian Phenotype Ontology

greater than or fewer than the expected numbers of cells in the cutis

Members (8):
- Rhbdf2 (rhomboid 5 homolog 2)
- Zfp14 (zinc finger protein 14)
- Col1a1 (collagen, type I, alpha 1)
- Card14 (caspase recruitment domain family, member 14)
- Tbk1 (TANK-binding kinase 1)
- Parp1 (poly (ADP-ribose) polymerase family, member 1)
- Pinx1 (PIN2/TERF1 interacting, telomerase inhibitor 1)
- Hr (Hr, lysine demethylase and nuclear receptor corepressor)

Exact source: MP:0001213
